negative regulation of protein localization to microtubule
Homo sapiens, Gene Ontology annotations

Any process that stops, prevents or reduces the frequency, rate or extent of protein localization to microtubule.

Identifier: GO:1902817
Synonyms: down regulation of protein localisation to microtubule; down regulation of protein localization to microtubule; down-regulation of protein localisation to microtubule; down-regulation of protein localization to microtubule; downregulation of protein localisation to microtubule; downregulation of protein localization to microtubule
Parent terms: is a regulation of protein localization to microtubule; is a negative regulation of protein localization
Regulates: negatively regulates protein localization to microtubule
Aspect: biological process
Evidence codes: IBA biological aspect of ancestor; IEA electronic annotation; IMP mutant phenotype; ISS sequence or structural similarity

Genes annotated directly (5):
- ABHD17C (abhydrolase domain containing 17C, depalmitoylase): involved in, IBA; IEA
- ABHD17B (abhydrolase domain containing 17B, depalmitoylase): involved in, IBA; IEA
- MAP1A (microtubule associated protein 1A): involved in, ISS (occurs in Purkinje cell; occurs in Purkinje cell layer of cerebellar cortex; occurs in dendritic microtubule; occurs in somatodendritic compartment; has input DLG2); IEA
- ABHD17A (abhydrolase domain containing 17A, depalmitoylase): involved in, IBA; IEA
- TTBK2 (tau tubulin kinase 2): involved in, IMP (has input KIF2A) PMID:26323690
